Organism: Xenopus tropicalis
Source: Alliance of Genome Resources disease annotations
Evidence codes: IEA electronic annotation

Associated genes (1):
- tsga10 (testis specific 10): implicated via orthology, IEA based on TSGA10 (Hsa)

Disease: spermatogenic failure 26
A spermatogenic failure due to acephalic spermatozoa that is characterized by acephalic spermatozoa due to breakage at the midpiece of the sperm that has material basis in homozygous or compound heterozygous mutation in the TSGA10 gene on chromosome 2q11.2.
Identifier: DOID:0111924
Synonyms: SPGF26; TSGA10-RELATED CONDITION
Parent terms: is a autosomal recessive disease; is a male infertility due to acephalic spermatozoa
